# PCGF2 (polycomb group ring finger 2)

Organism: Homo sapiens
Source: ChEA3, ReMap ChIP-seq library
Content: genes near the strongest ChIP-seq peaks of the factor, merged over experiments

Putative targets (1454):
HOXB6, HOXB3, HOXB8, HOXB5, HOXA-AS3, HOXA4, HOXB9, HOXB-AS4, HOXA5, MEF2C-AS2, HOXB4, MIR196A1, MIR10A, HOXB7, HOXA-AS2, ZIC4-AS1, MIR9-2, HOXC4, HOXA6, MIR9-2HG, ZIC1, HOXC8, HOXB13, HOXA2, HOXA3,
LINC01551, MIR3185, FOXG1, FOXG1-AS1, HOXC5, HOXC-AS1, PRAC2, PRAC1, MIR615, HOXC-AS2, HOXC13-AS, HOXC9, HOXC13, PAUPAR, HOXC12, PAX6, MIR196A2, HOXC6, UNCX, POU3F2, HOXA7, HOXC-AS3, HOXA1, HOXC10, HOTAIRM1,
ZIC5, HOXC11, HOTAIR, ZIC2, PRDM13, CBX8, TLX1NB, TLX1, LINC02282, LINC02086, SIM2, SP8, HOXD4, OSTM1, NR2E1, MIR10B, LINC01097, HOXD13, HOXD12, HOXD-AS2, HOXD3, RN7SKP260, ZDBF2, HOXD8, EOMES,
ZIC4, LBX1-AS1, LBX1, HOXD11, NKX2-6, HOXD9, EN1, FOXB1, ERG, HOXD10, BARHL2, PANCR, ARX, EVX2, GATA6, GATA6-AS1, NKX3-2, LINC01475, NKX2-3, LINC02084, EMX1, TRIM71, HMX2, GJA3, HMX3,
LINC01096, PAX2, LINC01977, MCIDAS, RN7SL125P, RNU6-702P, PITX2, LHX9, HEY2, HOXB-AS2, SATB2, TLX3, BUB3, LINC00543, C11orf58, LINC00554, RNF220, HAGLROS, CBX2, MNX1-AS2, LINC00556, LINC01956, SIX6, GATA3-AS1, GATA3,
BARX2, MNX1, MNX1-AS1, NKX2-5, HOXA10-AS, SATB2-AS1, ATP5F1EP2, CCNO, SLC4A10, LIN28B, CDX2, NKX6-1, HAND1, POU4F1, MIR196B, IKZF3, C14orf39, LHX6, GJB2, KLF14, ZPBP2, CDC20B, OTX2, SKOR1, FEZF1,
SKAP1-AS1, NEUROD1, CERKL, MIR449C, C1orf53, FEZF1-AS1, OTX2-AS1, NKX2-2-AS1, EMX2OS, NKX2-2, NKX3-1, DMRTA2, LHX2, RNU6-1, NR5A2, EMX2, TBR1, NEUROD2, MIR449B, MIR449A, RNU6-1152P, PCDH10, LINC00682, TCF21, TARID,
TMEFF2, RNU6-570P, LIN28B-AS1, OLIG3, PAX5, RNU7-121P, LINC01833, EVX1, EBF2, SIX3-AS1, SIX3, SLC10A4, SOX17, ONECUT1, LINC02268, RAX, EVX1-AS, BHLHE22, HOXD1, ADCYAP1, SP9, OSTM1-AS1, MIR7704, HAGLR, MIR6068,
LINC01143, NEUROG2, RNU6-369P, PAX3, MIR1203, EBF3, ZAR1, FOXD3-AS1, CASZ1, SLFN13, SFTA3, LRFN5, OTP, CCDC140, TBX20, FOXD3, MECOM, VGLL2, PLUT, IFNA2, CCND2, NCOA7, LINC01305, NKX2-1-AS1, NPAS3,
FEZF2, GAD1, TTC6, FOXA1, LINC00391, PDX1, ROBO3, IGF2BP1, NKX2-1, CCND2-AS1, VAX2, PTPRG-AS1, HOXB-AS3, DLX1, GATA4, SPAG6, MPP7, RNA5SP108, CBX4, RN7SL585P, MIR9-1HG, SOBP, FENDRR, PAX9, CYP26A1,
CLIC6, ONECUT2, OTX1, FOXB2, RBM20, GOLGA8B, BCL11A, HAND2, LHX5, LHX5-AS1, RN7SL461P, SOX21, HOXA9, SPR, FOXF1, IGF2BP3, LINC01391, LINC00466, LHX4, SOX21-AS1, ULBP1, RNU6-1204P, ADRB1, WDR41, URAD,
CDKN2A-AS1, IFNA8, FOXL2, FOXL2NB, GTPBP10, BMPR1B-DT, BMPR1B, INSM1, HAND2-AS1, MIR9-1, GBX1, WT1, WT1-AS, RN7SL272P, NKX2-4, CXCL11, FOXE1, BSX, NRN1, BMI1, TRMO, NR6A1, OLIG2, DLX2, DLX2-DT,
DLX4, CXCL10, IGF2, RNU6-609P, POM121L2, SOX2, ONECUT3, IGF2-AS, NCR2, KRT27, PLAGL1, KRT26, GPX8, MSX2, RNU6-1313P, GFI1, SHH, CYP26C1, CD69, DLX3, CCNC, VSX1, GREB1, PRDM14, ACADL,
LINC02366, NR3C2, MIR129-2, CITED1, DLX6, COMMD3-BMI1, GSC, ATRNL1, HOXB2, LEF1, DLX6-AS1, OLFML2A, DBX1, ZNF608, PTHLH, COMMD3, LHX8, ZSCAN9, TCF24, TNFRSF11A, HEMGN, LEF1-AS1, HHIP, MIR483, BARHL1,
SPTB, PPP1R1B, LINC01904, MSC, RASSF10, LINC01116, LINC01117, MIR2277, CYP26B1, PRDM6, CHRM3, SEMA6A, SEMA6A-AS2, ULBP2, TFAP2B, COLCA1, KRT222, DACH1, NKX1-2, SRY, POU4F2, VCAN, CTTNBP2, SHOX2, HOXA10,
HOXB-AS1, FOXP2, RSRC1, INTS12, WIF1, C8orf34-AS1, C8orf34, POU3F3, RNU7-143P, PANTR1, SLFN12, TAL1, PHOX2B, NPNT, SFRP2, DRGX, EYA4, RNU6-716P, TMOD2, LYSMD2, GBX2, IFNA13, RNU6-1334P, VSNL1, RNU1-101P,
DLX5, MIR17HG, PLXDC2, DNAI3, BLACE, ALX3, TRIM9, IGF1R, POU2AF3, RNA5SP71, ART3, NEFL, ZFHX4, TRIM36, MCOLN2, F2R, PPP1R14C, GSX2, SHISA3, LINC01514, HLF, MIR17, MCOLN3, MIR18A, MIR19A,
MERTK, ELMOD1, ASB10, MIR20A, FBXO3-DT, MIR19B1, HHIP-AS1, LINC01210, EFNA5, MIR92A1, FBXO3, PTGER4, IL26, ESRP1, NTNG2, ALOX15B, LINC00237, ZFHX4-AS1, TLE1, MSC-AS1, PPIE, ASTN1, ALX1, TMEM196, RFX4,
BRINP2, GIP, LGR5, ISM1, PCOLCE2, SKAP1, LMX1B, RAD51AP2, LINC01397, FTCDNL1, IRF4, FMN2, PPP1R3A, TSPAN8, SBSPON, HPCAL4, LINC01235, FEV, RAET1L, PROK2, SLC32A1, CXCL9, GCM2, MIR4639, E2F6,
LINC00608, SOX14, KRT28, EN2, MIR9-3, SHCBP1L, CDKN2B-AS1, CHD7, RNU6-714P, SYCP2L, SLC6A4, CTXND1, PODXL, PREX2, LINC00945, RAD21L1, TLL1, BMP3, RORB, INS-IGF2, SESN3, SIDT1, INS, SPTSSB, CDKN2A,
SPECC1, ASXL3, MIR183, EPHA3, HPGD, HDAC9, MIR96, GPR160, SLC6A15, MIR3131, HOPX, MIR8086, CACNB4, RORB-AS1, LHPP, ACSS1, IHH, LAMP5, NEFM, LINC01806, LAMP5-AS1, KRT25, TMEM178A, KRT24, U2SURP,
PAQR9, HOXA11-AS, LMX1A, TMEM255A, COL25A1, COL25A1-DT, GLB1L3, CD38, PAQR9-AS1, BAMBI, OTULINL, TBX4, RNU6-643P, BARX1, BARX1-DT, KANSL1L, AMBN, ADIPOQ, CD200, PDSS2, PURG, WRN, HOXA11, TCHH, LINC02043,
SMARCE1, FAM47E-STBD1, RNA5SP36, GNAS-AS1, RPPH1-2P, RNU6-1067P, PAX7, RUNDC3B, CRYBA2, GFY, PTH2, ST8SIA6, RNU6-662P, MIR182, PCDH1, CFAP65, SLC6A20, RTN1, PLA2G7, FGFBP3, SPO11, SNTG1, FLT3, PLCH1, FGF10-AS1,
TTC9, FOXN4, SNCA, SLC7A2, CCNA1, PGR-AS1, ERBB4, LRP2, ADGRB3, MMP25, KCTD1, HECW1, ERICH2, GRHL3, ZNF782, PRDM12, CHRM2, TIPE3, SOX7, LINC01159, NPBWR1, MCTP1, FGF10, EPHA7, CD24,
DOCK3, PGR, RN7SL188P, AQP4-AS1, MIR4787, EYA2, RN7SKP140, FOXCUT, FOXC1, SNCA-AS1, RSPO2, MEOX2, HPSE2, LINC02587, VWA2, MIR670, MSX1, FZD3, GNAS, MIR4325, RNA5SP112, LRRIQ1, TSPAN19, TAGAP, LINC02106,
FRAT2, ANAPC1, MYLIP, LINC00254, RN7SL711P, GDAP1, MEIOB, JPH1, MIR9-3HG, HECW1-IT1, STARD3, GUCY2D, TBX18, MIR4713, COL2A1, MT1F, NHLH2, TSLIG3B, KLRF1, MAK, NR2F1-AS1, RNU6ATAC14P, RAET1G, MOS, RNA5SP211,
MIR375, RNU6-1212P, VGF, MIR3663, LINC01082, NPHP3-ACAD11, NPHP3, FBXO34, CHURC1, VSX2, CHURC1-FNTB, TCHHL1, LINC02019, PDLIM3, OLIG1, FBXO16, A1CF, MT1G, NPHP3-AS1, RNA5SP84, SAP30L, MAPRE3, RUFY4, DMRT3, SAP30L-AS1,
MIR4288, LONRF2, RNU1-30P, MT1B, MIR3663HG, ENAM, CLGN, NDNF, ZBTB7C, SLC17A7, LINC02135, FIGLA, ACTR5, BICDL2, MIR548B, NAT16, HOXA13, NRG4, ABT1, MT1H, TMEM266, C6orf141, IRF8, ABCC9, RNU1-49P,
PTPRZ1, SEMA3E, LRRC8B, UCP1, LINC01385, CRYBG1, PCDH17, NTRK3, HAPLN1, SCML2, MLNR, SSTR2, MYRIP, MIER3, RELN, NAV3, RNU6ATAC20P, POMC, PCSK1N, CASC15, CXXC4, NLGN1, GPR63, ITGA8, HMSD,
AVPR1A, INTU, NOTO, FOXI3, PTPRO, MIR137HG, KAAG1, NDST3, TMEM64, HEY1, RIPK4, HFM1, NR2F1, NECAB1, CELF2, SHISAL2B, RNU6-270P, PCSK1, SLC22A31, CLECL1, LINC01607, ST6GAL2, SPX, MIR6731, ADIPOQ-AS1,
DCDC2, PTGDR, APCDD1, HOTTIP, CHRNB1, ITM2C, FOXD1, SOX9, METTL24, RN7SKP18, LMO3, IGFL4, EFEMP1, CXXC4-AS1, CYB5R1, ALOX12B, VAX1, SIX2, ISM1-AS1, ANKRD66, CDK5R2, MED12L, HS6ST3, LMO2, CLEC2A,
LINC00958, MIR137, CCDC42, TRBV23OR9-2, LINC01081, MIR4314, RNF212, LINC00473, ALX4, FOXD1-AS1, CDK6, DLEU2, NTRK3-AS1, TRIL, SPICE1, RNU4-38P, RSPO3, MIR4653, SLC29A2, KIZ, LINC00602, LINC02124, LINC01438, MIR2682, FOXD4L1,
TH, TAS2R7, CD8A, WNT1, ACAD8, RN7SKP137, THYN1, ERAS, PWWP3B, TRIM63, PDE10A, SP5, FGF11, TRIM36-IT1, GRIA2, MMP25-AS1, SLC16A10, BTAF1, FRAT1, NMNAT2, LINC01124, RNU6-940P, MAP3K7, LINC00368, MT1A,
RPS4X, ATF3, HEPACAM2, MIR4686, RAE1, BLACAT1, ADD2, RN7SKP51, PTENP1-AS, LINC01961, CR2, WNT2, SPDYE4, TMEM102, RNU4ATAC6P, GARIN4, RN7SL152P, WNT10B, RNU6-960P, TBC1D30, RNU6-391P, PRRC1, ALG6, RNU6-582P, SPRY1,
OAZ3, EPHA5, PHF24, NCAM1, TIGAR, SDAD1, IQGAP2, VWA3B, B3GALT5-AS1, EPHA5-AS1, MAEL, TRPA1, ILDR2, AGTR1, SF3B5, FREM3, PRKG2, IL12RB2, ATP6V1C2, ZBTB8B, FAM13C, CA8, GNG4, LRIG1, DTNA,
CCDC110, PTPRD-AS1, MGAT4A, CRACD, CSMD3, TGFA, TMOD1, PIEZO2, MIR3665, SLAIN1, AP1S1, LRRC7, SMYD5, LRP1B, PROM1, FGF9, MBNL3, TMEM38B, NEO1, KIAA0319, TSHZ2, LINC01388, SCML4, LDLRAD4, ETNPPL,
RPRML, B4GALNT3, DAAM1, LINC02470, LINC01299, CDON, BACH2, ALKBH8, LINC01231, MRPL9, MAFA, SMYD2, DUSP4, PDZRN4, NXPH2, DOK5, GPAT3, WRAP73, TP73, HRK, SALL2, CXCR4, RAPGEF1, CADM1, IGFBP2,
ARHGAP6, PHF3, ZNF536, KCNMB4, S100A11, INSM2, TLX2, GRM8, PNOC, ITGB8, FOXC2-AS1, FOXC2, ZFYVE28, TSLP, LYZ, DNAJC5G, ADAM23, PKNOX2, CFAP99, PKNOX2-AS1, TBC1D5, DMRTA1, MIR4634, RNA5SP244, SATB1-AS1,
ARHGEF7, SLC30A3, EIF4E3, RNU1-84P, LINC00837, LINC01517, FOXQ1, PLA2G4D, ARFGEF3, RN7SKP200, SATB1, ABCA15P, TAAR8, RAB3IP, NAALAD2, CHMP6, TMEM183A, SPON1, SNX31, PCGF1, ARHGEF7-AS2, INTS10, GPR27, PRRT4, TBCA,
TAAR9, RP1L1, VPS50, ALDH16A1, PALM2AKAP2, PLA2G4E, PRDM16-DT, GSX1, PRSS16, MRRF, RNF175, TRAJ54, SHE, CFAP77, PIH1D1, ADGRG5, TRAJ53, TRAJ52, TRAJ50, TRAJ49, TRAJ48, TDRD10, PRDM16, SERPINB8, NPHP1,
IL32, OAT, RGMA, RNU6-166P, POU4F3, FOXD4, HORMAD2, LYZL1, ACBD5, RHCG, ZNF778, MIR5089, CELF3, HORMAD2-AS1, ANK3, RBM18, CISTR, MTLN, ADGRG1, GATM, AFG2B, TRAJ56, LINC02218, MT1M, LIX1-AS1,
ITGB2, CD70, CCDC158, TRAJ57, NTN1, ISL1, CRYM, SC5D, HCFC1R1, WNT10A, TRAJ47, ABHD6, CD1D, ITGB2-AS1, TSPAN33, CDO1, MT1X, CPLX4, RNU5D-2P, ADIPOR1, THOC6, TRAJ58, BET1, TRBV21OR9-2, LINC01396,
DNAJC22, LYSMD3, TRAJ46, RN7SL122P, ANK1, LPCAT1, MAPRE2, ADGRV1, TRAJ59, G6PC1, TRAJ45, ZNF624, HTATIP2, TTF1, RFC4, RNA5SP338, QRFPR, RN7SL309P, BNIP5, C20orf202, IL9, CGN, TRAJ61, MIR135B, RMDN2-AS1,
C1QL4, RNA5SP170, FOXF2-DT, LBX2, TRAJ44, PLAG1, EFNA3, GAREM1, CHCHD7, FOXL1, RN7SL297P, CCNJL, HCK, RNU6-826P, LBX2-AS1, MGAT4D, CEP128, FBXW12, RNU6-620P, TRAJ43, HOOK1, ARF3, RNA5SP482, RIMS2, CYP1B1-AS1,
ANP32A, TAS2R8, LECT2, HAPLN2, CDKN2B, TRAJ42, BMP7, MTRNR2L3, LINC00671, TRIM54, ABRAXAS1, TAAR6, CLEC12A, UBL4B, TRDV3, ENPP5, MTHFSD, RNU1-125P, CCDC70, PLEKHG1, NRG2, HAGH, SPEM2, TSHR, LAMP3,
MAFA-AS1, TRAJ41, RN7SKP118, HMX1, SH3RF2, TROAP, FAHD1, ARHGEF7-IT1, MIR6774, POU6F2, CNPY1, KCTD19, LRRC36, PDIK1L, DIP2C, CCDC102A, KCNB2, SOWAHA, ANKRD34B, MIR298, SHTN1, ADAMTS19-AS1, GCH1, EIF4E1B, LYRM9,
SNCB, COL19A1, BIK, LGI3, CH25H, ADAMTS19, BCL11B, SH3BGRL2, JCAD, LONRF1, BSPRY, RASGRF2-AS1, SFTPC, CELF4, RNF180, SLC1A3, CLDN6, CNR1, SLC26A5, KLHL32, ADGRL3, RADX, MTUS1, VWDE, GLDC,
ACP7, MIR148A, FGD4, CYYR1, RHBDL3, PLAAT5, ADAM22, LRATD1, CA4, TMEM74, ZNF385B, RASGRF2, KCNH1-IT1, PFN3, MTUS2, NR4A2, MAP7, SLC22A16, TMEM229A, CFAP91, STXBP5L, ERO1B, SFMBT2, CXCL5, GRHL2,
EPB41L4A, MIR1258, NOVA1-DT, EPB41L4A-DT, PPP2R5C, KCNH1, SRD5A2, PAIP2B, MIR4281, STUM, DNAH11, PIP5K1B, GATA5, THSD7A, CRACDL, TMEM106B, PYDC1, NOVA1, DBX2, EML5, TMEM163, RN7SL321P, DNM3, NPY2R, GRIA4,
TMCC3, SUSD4, CCDC85A, FREM2, SVIL2P, IQUB, RNF157, PTPN3, TRAJ40, PPM1E, PDE3A, RGS17, STON2, CLEC12A-AS1, GNAO1, C11orf96, CHRNA5, TMEM132B, RRAGD, HERC5, COCH, USP44, ATOH1, GRID2, LAMA1,
MIR296, IFNA6, CDS1, PHF21B, RNF125, RN7SKP173, NRARP, ARMC8, GRK6, BNC1, ARPP21, LINC02909, CHIT1, LINC01547, MAFB, MPPED2, SUSD5, POU3F1, GPR101, SLX9, FNDC1, DPPA5, TRIM72, RBMS3, EFNA1,
RGS20, FZD8, BHLHE23, TBC1D1, HOXB1, KAT5, MMRN1, CHN1, DQX1, CCL28, KCNN2, PALS2, TBX1, OSR1, TRDC, TMEM272, DPYSL5, KBTBD12, PAX8, DRC11L, BMAL1, SPESP1, PRELID3B, MIR4683, GJB6,
SOX3, RNU1-141P, LINC01386, CACNG4, SPINK8, DRD1, RNU6-953P, TNFRSF12A, TRAJ39, BCAN, NSUN7, NR5A1, KL, RNU7-187P, LINC01749, RNA5SP304, DNASE1L3, RNU6-1035P, TRAJ38, RN7SKP299, DDN-AS1, RNU1-151P, RNU6-73P, SLC13A2, GDF7,
RAB28, RAB12, TRDJ3, SNPH, C1QTNF2, SEPTIN8, LINC01763, TREM1, RIIAD1, RNU7-12P, RNY1P11, RN7SL8P, NEUROG1, LINC00261, AKAP10, IRX4, RN7SKP59, FGF8, MIR4464, VAMP3, DDN, HTRA2, PLEK, CMKLR2, MIR4737,
NGFR, LINC00908, KLHDC8A, CLDN10-AS1, LINC02026, MT1E, LINC01798, LEMD1, WNT16, TRAJ37, TRDJ2, NPC1L1, TEKT3, SPEM1, CALCOCO1, BMP1, TCIM, AUP1, CR1, SYNM, RNU1-42P, LINC01525, RN7SL250P, ZNF704, TRDJ4,
LINC00557, TBX15, COL9A1, RN7SL339P, F12, WNT6, RERG, KIF1A, MEIS1, MEIS1-AS3, ABCA3, RNU4-57P, GPR55, RAB18, EIF2S3B, MOGAT3, TRAJ36, EXOSC2, RN7SKP208, SGPP2, FAM3B, AP3S1, MIR6165, LAMA3, YEATS4,
ATG12, WDR36, NPM3, WDR31, GHSR, RNU6-1114P, RNA5SP477, TRBV20OR9-2, PPBP, KHDC3L, LINC01564, HTR1F, RN7SL509P, KRT10-AS1, MIR6814, GPC5, ROBO4, EBLN1, RNA5SP164, NKX2-8, RNU2-43P, TAS2R9, LINC01162, POLG, HS1BP3,
PKP1, DBR1, GTSF1, TRAJ35, CSGALNACT1, GOLT1B, MIR4757, RECQL, ACSM6, SLFN12L, COG1, MCF2L-AS1, TRDJ1, ARPP21-AS1, RNU2-6P, SHROOM1, MIR8057, ENPP7, NT5C1A, RBP4, KCP, CUX1, ZSCAN23, ZBTB16, CHIC2,
MIR3927, RNU7-27P, STAM2, TRDD3
